Pseudopodium
Homo sapiens, Harmonizome dataset COMPARTMENTS Curated Protein Localization Evidence Scores 2025

A temporary cytoplasmic extrusion by means of which an ameba or other ameboid organism or cell moves about or engulfs food. (BRENDA Tissue and Enzyme Source Ontology, BTO_0002610)

Link: http://amigo.geneontology.org/amigo/term/GO:0031143
Set type: cellular component
Association: protein-cellular component associations by integrating evidence from manual literature curation
Measurement: association by literature curation

Genes (10):
ACTN3, MSN, VAMP7, RAB25, MYOZ1, ACTN4, ACTN1, ACTN2, F2RL1, CAPN2
